Disease: nasopharynx carcinoma
Species: Homo sapiens
Database: Alliance of Genome Resources disease annotations
Description: A pharynx cancer that is located in the nasopharynx, the uppermost region of the pharynx or throat, where the nasal passages and auditory tubes join the remainder of the upper respiratory tract.
Identifier: DOID:9261
Synonyms: cancer of nasopharynx; cancer of the nasopharynx; malignant nasopharyngeal tumor; malignant neoplasm of nasopharynx; nasopharyngeal cancer; nasopharyngeal cancers
Parent terms: is a respiratory system cancer; is a pharynx cancer; is a carcinoma; is a Nasopharyngeal Neoplasms
Evidence codes: IAGP association of genotype and phenotype; IDA direct assay; IEA electronic annotation; IEP expression pattern; IMP mutant phenotype

Associated genes (62):
- KMT2C (lysine methyltransferase 2C): marker, IEP PMID:31646828
- SNRPD1 (small nuclear ribonucleoprotein D1 polypeptide): marker, IEP PMID:24080422
- MUC5B (mucin 5B, oligomeric mucus/gel-forming): marker via orthology, IEA based on Muc5b (Rno)
- EZH2 (enhancer of zeste 2 polycomb repressive complex 2 subunit): marker, IEP PMID:21300475
- KDR (kinase insert domain receptor): marker, IEP PMID:16480593
- RAC1 (Rac family small GTPase 1): marker, IEP PMID:19506399
- MIR132 (microRNA 132): implicated, IMP PMID:29442000
- MIR154 (microRNA 154): marker, IEP PMID:32214824
- NOS3 (nitric oxide synthase 3): implicated, IAGP PMID:25446398
- WRAP53 (WD repeat containing antisense to TP53): marker, IEP PMID:28607398
- PPIA (peptidylprolyl isomerase A): marker, IEP PMID:31063269
- CR2 (complement C3d receptor 2): implicated, IAGP PMID:23612877
- FOSL2 (FOS like 2, AP-1 transcription factor subunit): marker, IEP PMID:30326930
- CYP2E1 (cytochrome P450 family 2 subfamily E member 1): implicated, IAGP PMID:26582733
- SNRPE (small nuclear ribonucleoprotein polypeptide E): marker, IEP PMID:24080422
- KDM3A (lysine demethylase 3A): marker, IEP PMID:21541331
- GSTM1 (glutathione S-transferase mu 1): marker, IEP PMID:24711137
- MIR196A2 (microRNA 196a-2): implicated, IAGP PMID:24328526
- CLPTM1L (CLPTM1 like): implicated, IAGP PMID:26621837; IAGP PMID:26545403; IAGP PMID:31270100 | marker, IEP PMID:26621837
- DAB2IP (DAB2 interacting protein): marker, IEP PMID:28586035
- ATR (ATR checkpoint kinase): marker, IEP PMID:28820634
- TNFAIP3 (TNF alpha induced protein 3): marker, IEP PMID:26149137
- FLT1 (fms related receptor tyrosine kinase 1): marker, IEP PMID:16480593
- MIR222 (microRNA 222): marker, IEP PMID:29115464
- SRC (SRC proto-oncogene, non-receptor tyrosine kinase): marker, IEP PMID:27078847
- MIR31 (microRNA 31): implicated, IMP PMID:25098679 | marker, IEP PMID:31129965
- CXCR4 (C-X-C motif chemokine receptor 4): marker, IEP PMID:15978137; IEP PMID:26611644
- DDR2 (discoidin domain receptor tyrosine kinase 2): marker, IEP PMID:18023033
- SNRPG (small nuclear ribonucleoprotein polypeptide G): marker, IEP PMID:24080422
- XPC (XPC complex subunit, DNA damage recognition and repair factor): implicated, IAGP PMID:17882560
- BRCA1 (BRCA1 DNA repair associated): implicated, IAGP PMID:28857155
- CALR (calreticulin): marker, IEP PMID:31632490; IEP PMID:31956372
- TP53 (tumor protein p53): implicated, IDA PMID:9929165; IAGP
- JAK2 (Janus kinase 2): marker, IEP PMID:30123088
- FGFR4 (fibroblast growth factor receptor 4): marker, IEP PMID:26535066
- ERBB3 (erb-b2 receptor tyrosine kinase 3): marker, IEP PMID:24825912
- TRPA1 (transient receptor potential cation channel subfamily A member 1): marker, IEP PMID:27390592
- MAP2K4 (mitogen-activated protein kinase kinase 4): implicated, IAGP PMID:21702039; IAGP PMID:27373035
- NOS2 (nitric oxide synthase 2): implicated, IAGP PMID:25446398
- GPX1 (glutathione peroxidase 1): implicated, IAGP PMID:33616746
- MAPK14 (mitogen-activated protein kinase 14): implicated, IMP PMID:32449282
- SNRPF (small nuclear ribonucleoprotein polypeptide F): marker, IEP PMID:24080422
- CD163 (CD163 molecule): marker, IEP PMID:28395580
- EFNB2 (ephrin B2): marker, IEP PMID:23631129
- SPEN (spen family transcriptional repressor): marker, IEP PMID:32641685
- CHRNA5 (cholinergic receptor nicotinic alpha 5 subunit): implicated, IAGP PMID:25329654
- VEGFA (vascular endothelial growth factor A): marker, IEP PMID:30123088; IEP PMID:16480593; IEP PMID:23631129
- TET2 (tet methylcytosine dioxygenase 2): implicated, IMP PMID:32774157
- CCND2 (cyclin D2): marker, IEP PMID:20473882
- TERT (telomerase reverse transcriptase): marker, IEP PMID:26621837
- MICA (MHC class I polypeptide-related sequence A): implicated, IAGP PMID:19000729
- GRIN2A (glutamate ionotropic receptor NMDA type subunit 2A): marker, IEP PMID:26681223
- CSF1R (colony stimulating factor 1 receptor): implicated, IDA PMID:22267178
- RAD52 (RAD52 DNA repair protein): marker, IEP PMID:25026830
- STAT3 (signal transducer and activator of transcription 3): marker, IEP PMID:30123088
- MST1R (macrophage stimulating 1 receptor): implicated, IAGP
- FUBP1 (far upstream element binding protein 1): marker, IEP PMID:26469968
- MIR423 (microRNA 423): marker, IEP PMID:30326930
- ATM (ATM serine/threonine kinase): marker, IEP PMID:19142888; IEP PMID:28820634; IEP PMID:29230817
- ARID1A (AT-rich interaction domain 1A): marker, IEP PMID:31213911
- BCL2 (BCL2 apoptosis regulator): marker, IEP PMID:12099337
- XRCC1 (X-ray repair cross complementing 1): implicated, IAGP PMID:29108254; IAGP PMID:27356695; IAGP PMID:24175791; 2 more

Shown not to apply (3):
- NOS2 : not implicated, IAGP PMID:25446398
- NOS3 : not implicated, IAGP PMID:25446398
- GSTM1 : not implicated, IAGP PMID:19448408
